Organism: Mus musculus
Source: DoRothEA
Confidence scale: A (highest, curated) to E (lowest, predicted from motifs or co-expression)

Confidence A, negative mode of regulation (4):
Bcl2a1c, Bcl2a1a, Bcl2a1b, Bcl2a1d

Confidence A, positive mode of regulation (33):
Gpnmb, Snai2, Tyrp1, Trpm1, Herc2, Hif1a, Apex1, Prkcb, Bcl2, Cdk2, Kit, Best1, Clcn7, Fos, Mapre2, Hoxb4, Diaph1, Met, Dct, Oca2, Mlana, Acp5, Tbc1d1, Ctsk, Serpinf1,
Birc7, Stard13, Itpr1, Rab27a, Gpr143, Tyr, Ppargc1a, Pmel

Transcription factor: Mitf (melanogenesis associated transcription factor)
